Disease: Lymphangioleiomyomatosis
Species: Homo sapiens
Database: Comparative Toxicogenomics Database
Identifier: MESH:D018192

Marker or mechanism genes (6):
- VEGFD (vascular endothelial growth factor D): PMID 20038814
- HES1 (hes family bHLH transcription factor 1): PMID 20038814
- TSC1 (TSC complex subunit 1): PMID 32078667
- TSC2 (TSC complex subunit 2): PMID 32078667
- JAG2 (jagged canonical Notch ligand 2): PMID 20038814
- PKM (pyruvate kinase M1/2): PMID 32078667
